Organism: Homo sapiens
Source: Harmonizome dataset DisGeNET Gene-Phenotype Associations
Set type: phenotype
Association: gene-phenotype associations curated from genetic association studies
Measurement: genetic association by data aggregation from genome-wide association and other genetic association studies

Genes (35):
ARID1A, ARID1B, ARID2, BRAF, CST6, DPF2, DSG4, EDAR, EDARADD, GJA1, GJB6, GTF2E2, IFT122, KRAS, KRT25, KRT71, KRT74, KRT81, KRT83, KRT86, LIPH, LPAR6, MAP2K1, MAP2K2, PPP1CB,
RNF113A, RPL21, SMARCA4, SMARCB1, SMARCC2, SMARCE1, SOX11, SOX4, TP63, TRPS1

Gene list: Slow-Growing Hair
Hair whose growth is slower than normal. (Human Phenotype Ontology, HP_0002217)
Link: https://www.disgenet.org/browser/0/1/0/C1832348
